microRNA set: Inactivation of APC/C via direct inhibition of the APC/C complex
Species: Homo sapiens
Database: miEAA, miRPathDB Reactome mature

microRNAs (4):
- hsa-miR-188-5p
- hsa-miR-192-5p
- hsa-miR-215-5p
- hsa-miR-3126-3p
